Organism: Mus musculus (genes given as human orthologs)
Source: Harmonizome dataset WikiPathways Pathways
Set type: pathway

Genes (30):
ABCD2, NR1H3, VDR, CYP2E1, ABCB1, CYP1A2, CYP27B1, PPARD, PPARA, CYP8B1, CYP7A1, RARB, ABCB4, ABCG5, CYP2B6, RARA, ABCC2, ABCA1, ABCC3, ABCB11, NR1I2, NR1I3, CYP4B1, ABCG1, ABCD3,
NR1H4, RARG, CYP26A1, PPARG, CYP24A1

Set: Nuclear receptors in lipid metabolism and toxicity(Mus musculus)
Link: http://www.wikipathways.org/instance/WP431_r69992
